Organism: Drosophila melanogaster
Source: Gene Ontology annotations
Aspect: biological process
Evidence codes: IBA biological aspect of ancestor; IDA direct assay; IEA electronic annotation; IEP expression pattern; IMP mutant phenotype

Genes annotated directly (3):
- fj (four-jointed): involved in, IDA PMID:7555705; IEP PMID:8606003; IMP PMID:8606003; IBA
- hh (hedgehog): involved in, IEA
- Mer (Merlin): involved in, IEP PMID:8666669

Further genes annotated to more specific terms (256):
5-HT1A 5-HT1B 5-HT2A 5-HT2B 5-HT7 Abl Ace Acsl AdoR Alk alka alpha-Spec alphaSnap amx apt Arc1 Arf1 Arf6 Arl1 Arl2 Arl8 Atpalpha be beag beta-Spec
Blos1 brp cac Cadps CaMKII CanB CanB2 CASK Cat CDase Cdc42 cdm Cep89 CG11155 CG13531 CG1909 CG5541 CG6927 CG8916 ChAT Chc CkIIalpha clumsy comt cpo
cpx Csas Csp Cul3 cv-c DAT DCAF12 DCTN1-p150 Delta dlg1 dnc Dop1R1 Dop1R2 Dop2R DopEcR dtr Dys Eaat1 Ekar Ent2 Esyt2 Exo70 Exo84 Fife FoxK
Frq1 Frq2 Fsn fusl GABA-B-R1 GABA-B-R2 GABA-B-R3 Galphas gammaSnap1 gammaSnap2 gbb Gdi GluClalpha GluRIA GluRIB GluRIIA GluRIIB GluRIIC GluRIID GluRIIE Grd Grik Grip gsb HDAC6
Hip14 HisCl1 hkb Hsc70-4 inc Ipp Ir21a Ir25a Ir64a Ir75d Ir76b Ir8a Ir93a KaiR1D lap Lcch3 Letm1 lncRNA:CR31781 Lztr1 mAChR-A mAChR-B mAChR-C mam Manf Mctp
mfr mib1 Mmp2 mth myd N nAChRalpha1 nAChRalpha2 nAChRalpha3 nAChRalpha4 nAChRalpha5 nAChRalpha6 nAChRalpha7 nAChRbeta1 nAChRbeta2 nAChRbeta3 Nct nej Neto Nlg1 Nlg2 Nlg3 Nlg4 Nmdar1 Nmdar2
nonC Nrx-1 Nsf2 nSyb NtR nwk Oamb Obp56h ort p38a p38b Pef Pgk pHCl-1 pHCl-2 Pink1 Pka-R1 ple Pngl por Ptp10D pum Rab3 Rab3-GAP Rab3-GEF
Rab3GAP1 Rbp Rdl Rep RhoGAP92B RIC-3 ric8a Rim rogdi Rop Rph rut Sap47 sas Scamp Sec10 Sec5 Sec6 Sec8 SecCl Ser SERCA sesB Shab Shal
shi Sirt1 sky Slob Smg6 Smn Smu1 sna Snap24 Snap25 Snap29 Snapin Sod2 Srpk79D stac stj stmA stnB svp Syb Syn Syngr Syt1 Syt4 Syt7
Sytalpha Sytbeta Syx16 Syx18 Syx1A Syx4 Tbce Ten-a Ten-m tkv tll Tusp twf twi unc-13 unc-13-4A upd1 upd2 upd3 Upf2 VAChT Vap33 veli VGAT VGlut
Vps45 wit wls wrd X11L X11Lbeta

GO term: cell-cell signaling
Any process that mediates the transfer of information from one cell to another. This process includes signal transduction in the receiving cell and, where applicable, release of a ligand and any processes that actively facilitate its transport and presentation to the receiving cell. Examples include signaling via soluble ligands, via cell adhesion molecules and via gap junctions.
Identifier: GO:0007267
Synonyms: cell-cell signalling
Parent terms: is a cell communication; is a signaling
Child terms with annotated genes: gamma-aminobutyric acid signaling pathway (4); visceral mesoderm-endoderm interaction involved in midgut development (2); ectoderm and mesoderm interaction (3); determination of muscle attachment site (1); signal release (78); paracrine signaling (7); cell-cell signaling involved in cell fate commitment (11); cell-cell signaling via exosome (4); synaptic signaling (222)
